# nuclear mRNA surveillance of spliceosomal pre-mRNA splicing

Organism: Caenorhabditis elegans
Source: Gene Ontology annotations
Aspect: biological process
Evidence codes: IBA biological aspect of ancestor

The set of processes involved in identifying and degrading incorrectly spliced pre-mRNAs within the nucleus.

Genes annotated directly (1):
- mag-1 (Protein mago nashi homolog): involved in, IBA

Identifier: GO:0071030
Synonyms: nuclear mRNA quality control of incorrectly spliced pre-mRNA; nuclear RNA catabolic process of incorrectly spliced pre-mRNA
Parent terms: is a nuclear mRNA surveillance
